Organism: Homo sapiens
Source: ChEA3 tissue library, breast
Content: genes co-expressed with the factor in samples of this tissue

Co-expressed genes (300):
ZBTB8B, RYR3, ANXA13, LILRA5, IZUMO1, TLL2, FAM221A, TCF23, IZUMO2, SLC26A8, LRRC37A5P, PRR23C, ZNF583, ARHGAP42P5, RP11-307A17.2, RFTN2, ACBD7, OR7D2, AC019109.1, HAMP, RP11-111M22.2, SLC44A3-AS1, CRIPTO, ZNF549, SCIMP,
CFAP68, PRDM7, ABCB5, CFAP97D1, MCF2L2, UBE2L5, LRRTM4, ZNF843, UQCRHL, AS3MT, MSANTD1, RP11-74M13.4, AC025335.1, CH17-60O17.11, IGHVII-44-2D, VNN3P, MORN3, ASPA, DHODH, CATSPER2, GSG1, TRMT9B, BRDT, KIR3DX1, LRMDA,
LMNTD1, TSSC2, C2CD3, RP11-551L14.4, HTR3B, AICDA, ZNF774, RASGRP4, ZNF483, RILPL2, TNFRSF9, ZNF566, ZNF791, ONECUT3, SLC24A4, ZNF383, RP11-321E2.2, ATP1A4, NANOG, IGHVII-20-3, RP1-34L19.1, HMGB1P39, ZNF345, AP006285.1, AP006285.2,
RP11-586D19.1, CHRNA7, RP11-208P4.1, UTS2B, DAPK2, DRAXIN, SCN3B, C2orf81, CA14, CRYBB2P1, NMNAT1, CA5A, RP11-455G16.1, USP17L9P, DPY19L2P2, SNX29P2, MYL10, USP17L11, DNAH9, GCK, ASB18, OLA1P3, UNC80, NICN1, EFHC1,
AP4S1, KCNE1, GALR1, ZFPM2, SLC27A5, IDO2, ZNF620, PATE4, CPNE6, SLC60A2, CT476828.21, CT476828.5, OR4F13P, LYRM7, MTND4P30, EYS, CYB5R5, DENND2A, RNF125, AC008072.1, SEC14L6, ZNF321P, FRMPD2, MTND2P12, RP5-1000K24.2,
PSPN, TCEANC2, ZNF726, UNC45B, ZNF665, ZNF556, NPAP1P3, CFL1P1, RP11-308D16.2, RPS6P20, RUNX3, PABIR3, SLC4A5, LINC02210, FAM161A, BNIP3P28, ZNF596, SLC22A20P, SYT15, PAPOLG, GTF2IP7, FGF13, PCDHA4, FUT1, TMEM132B,
ZIM3, ST8SIA5, NPAP1, KLHL33, MED9, TSLIG3C, GIPR, ZKSCAN3, ST18, ARHGAP42P4, USHBP1, SAG, MYT1L, NKAIN3, MYOM3, RP11-169L17.3, ZFP37, TMEM266, PPP5D1P, MTCO1P25, C4orf36, RP1-296G17.3, CCR4, CDH8, EPS15P1,
MRLN, BSND, RP11-124D2.7, HSD17B2, RP11-10O17.1, TMEM236, LRRC19, ZNF835, STK33, CCNB3P1, PRND, KCNV1, KCTD19, RDH16, MRPS17P1, AL023806.1, HECW1, ZNF519, C1QTNF9, VENTX, TAF8, NOS1, NAP1L6P, KIF6, AKAP5,
AF111168.1, CCDC125, ZNF506, SLC36A2, RP11-432M8.5, CFAP92, VWA3B, GADL1, ZNF567, RP11-820K3.3, MSS51, OLA1P2, FBXL18, CALN1, NPFFR1, CYB5R4, FAM90A24, RP11-266L9.1, SMIM31, RP11-153M7.3, HSPE1P10, DACT3, FCAR, RP11-646I6.3, POU6F2,
NRXN3, ZNF716, CTD-2311M21.2, OR7E94P, ZNF429, ZNF670-ZNF695, CCDC38, SPACA6, ZNF470, CTD-2192J16.17, AMDHD1, FFAR4, GABRR1, RP11-231P20.2, CES3, INSL6, RP11-597D13.7, HYAL4, DLEU1, SLC25A34, FBXW10, HINFP, CDKL5, KLRD1, ARL5C,
INO80C, DCDC1, TAC4, MYLK4, RP11-680E19.1, AL023875.1, USP17L10, TTC34, ZNF493, RP11-226E21.4, FRMPD3, AGMO, AC105342.1, MST1L, AL136097.1, C2orf92, ZNF554, AC016712.1, PCDH11Y, ACOT11, C4BPB, CRPPA, SLC14A2, CHST6, L1TD1,
ZNF891, IGFL4, SLC7A14, HYKK, MIR9-1HG, RP13-198D9.4, SETDB2, SV2B, SFI1, GYG2P1, TOGARAM2, WHAMM, PLA2G4D, BBS5, PKNOX1, FDXACB1, RGR, NIM1K, AL590235.1, RNASE10, TBC1D24, ABHD12B, PCDHGA6, CTD-2547L16.3, VSIG1

Transcription factor: AIRE (autoimmune regulator)
